mll1/2 complex
Homo sapiens, Harmonizome dataset COMPARTMENTS Text-mining Protein Localization Evidence Scores

A protein complex that can methylate lysine-4 of histone H3, and which contains either of the protein subunits MLL1 or MLL2 in human, or equivalent in other species. (Gene Ontology, GO_0044665)

Set type: cellular component
Association: protein-cellular component associations from automated text-mining of biomedical literature
Measurement: association by text-mining

Genes (29):
- WDR5 (WD repeat domain 5)
- SETD1A (SET domain containing 1A, histone lysine methyltransferase)
- SETD1B (SET domain containing 1B, histone lysine methyltransferase)
- HOXD9 (homeobox D9)
- HOXA9 (homeobox A9)
- KMT2E (lysine methyltransferase 2E (inactive))
- RBBP5 (RB binding protein 5, histone lysine methyltransferase complex subunit)
- ATAD2 (ATPase family AAA domain containing 2)
- SETD7 (SET domain containing 7, histone lysine methyltransferase)
- ASH2L (ASH2 like, histone lysine methyltransferase complex subunit)
- PRMT2 (protein arginine methyltransferase 2)
- KMT2B (lysine methyltransferase 2B)
- CARM1 (coactivator associated arginine methyltransferase 1)
- CTBP1 (C-terminal binding protein 1)
- SUZ12 (SUZ12 polycomb repressive complex 2 subunit)
- PSIP1 (PC4 and SRSF1 interacting protein 1)
- KMT2A (lysine methyltransferase 2A)
- ASXL1 (ASXL transcriptional regulator 1)
- PAX7 (paired box 7)
- MYF5 (myogenic factor 5)
- H3-7 (H3.7 histone (putative))
- H3-3B (H3.3 histone B)
- H3-3A (H3.3 histone A)
- BMI1 (BMI1 proto-oncogene, polycomb ring finger)
- SRSF1 (serine and arginine rich splicing factor 1)
- PKN1 (protein kinase N1)
- EZH2 (enhancer of zeste 2 polycomb repressive complex 2 subunit)
- PCLAF (PCNA clamp associated factor)
- IGHV3-30 (immunoglobulin heavy variable 3-30)
